Dermal papilla cell, Hair follicle
Homo sapiens, CellMarker 2.0

Cell Ontology: CL:0000346
Papers: Isolation of murine hair-inducing cells using the cell surface marker prominin-1/CD133. The Journal of investigative dermatology 2006 (PMID 17185982)
Tissue: Hair follicle
Condition: normal

Marker genes (1):
- PROM1 (prominin 1): reported as CD133; experiment (PMID 17185982)
